Gene set: semaphorin
Species: Homo sapiens
Database: Harmonizome dataset GeneRIF Biological Term Annotations
Set type: biological term
Association: gene-biological term associations from literature-supported statements describing functions of genes
Measurement: association by literature curation

Genes (45):
- SEMA7A (semaphorin 7A (JohnMiltonHagen blood group))
- ANGPTL4 (angiopoietin like 4)
- ADAMTS1 (ADAM metallopeptidase with thrombospondin type 1 motif 1)
- SEMA5A (semaphorin 5A)
- MET (MET proto-oncogene, receptor tyrosine kinase)
- RAC1 (Rac family small GTPase 1)
- SEMA3E (semaphorin 3E)
- ARHGDIA (Rho GDP dissociation inhibitor alpha)
- FOXP1 (forkhead box P1)
- SUCNR1 (succinate receptor 1)
- SEMA3B (semaphorin 3B)
- MMP9 (matrix metallopeptidase 9)
- SEMA6B (semaphorin 6B)
- SEMA4D (semaphorin 4D)
- CFL1 (cofilin 1)
- MIR27A (microRNA 27a)
- PLXND1 (plexin D1)
- PLXNC1 (plexin C1)
- PDGFB (platelet derived growth factor subunit B)
- CXCL8 (C-X-C motif chemokine ligand 8)
- SEMA3C (semaphorin 3C)
- ARHGAP35 (Rho GTPase activating protein 35)
- SEMA3F (semaphorin 3F)
- PLXNA2 (plexin A2)
- GATA6 (GATA binding protein 6)
- GSK3B (glycogen synthase kinase 3 beta)
- MIR27B (microRNA 27b)
- PLXNB2 (plexin B2)
- SEMA3D (semaphorin 3D)
- VEGFA (vascular endothelial growth factor A)
- PTK2B (protein tyrosine kinase 2 beta)
- SEMA6D (semaphorin 6D)
- SEMA3G (semaphorin 3G)
- AKT1 (AKT serine/threonine kinase 1)
- SEMA3A (semaphorin 3A)
- SEMA6C (semaphorin 6C)
- PLXNB3 (plexin B3)
- NRP2 (neuropilin 2)
- RHOA (ras homolog family member A)
- PPP2CA (protein phosphatase 2 catalytic subunit alpha)
- ITGB1 (integrin subunit beta 1)
- SEMA6A (semaphorin 6A)
- APP (amyloid beta precursor protein)
- PLXNB1 (plexin B1)
- SRC (SRC proto-oncogene, non-receptor tyrosine kinase)
